Organism: Homo sapiens
Source: ChEA3, ARCHS4 co-expression library
Content: the 300 genes whose expression follows the factor's most closely across public RNA-seq samples

Co-expressed genes (300):
CCNQP2, EP400, PIK3R5, RPL7L1P13, TRAV2, ZNF101, TRBV14, RPL7P22, CCNQP1, PDE3B, RPL7L1P2, DNAJC25, RPL7L1P11, ZIM3, RPL23AP77, TCF23, CCNQ, STRC, NFE2L1, HCAR1, RMP64, GANAB, ZNF713, PTGES3L, FAM221A,
MINK1, NUCB1, UBE2F-SCLY, ZNF749, UPF1, RNF8, ATXN7L3, TAOK2, U2AF2, ARF3, ATP5PBP3, TSLIG3C, RHBG, ZNF674, AP4S1, MRPS17P1, INPPL1, KIR3DX1, NELFB, GNB1, CHMP4B, PKD1L2, BLTP2, MGAT4B, ZNF665,
HDLBP, NACC1, ATP5PBP6, TRIM73, KMT5B, MOGS, CDC42BPB, CAPNS1, WDR1, BAG6, FAM120A, ISY1-RAB43, ZNF891, IZUMO2, CENPC, PRRC2A, BNIP3P28, RAD23B, ZNF793, ZNF431, ZNF829, CA5A, EIF4G1, RAB1B, PBX2,
APH1A, ZNF716, INGX, TLN1, NOP9, PPP1R9B, ZNF850, CFAP92, HDGF, RBM17, IGHD1-1, IGHD1-14, IGHD1-20, IGHD1-26, IGHD1-7, IGHD1OR15-1A, IGHD1OR15-1B, IGHD2-21, IGHD4-11, IGHD4-17, IGHD4-23, IGHD4-4, IGHD4OR15-4A, IGHD4OR15-4B, IGHD5-12,
IGHD5-18, IGHD5-24, IGHD5-5, IGHD5OR15-5A, IGHD5OR15-5B, IGHD6-13, IGHD6-19, IGHD6-25, IGHD6-6, IGHD7-27, IGHVIII-22-2, TRBD1, TRDD1, TRDD2, TRDD3, NMTRS-TGA3-1, TRIM60P10Y, ELOCP4, IGHD3OR15-3A, IGHD3OR15-3B, FLII, TSPY21P, DVL1, CENPB, ELOCP13,
ZBTB8B, PRKCSH, PRKACA, KRTAP5-14P, PRPF19, ANKS4B, MYH9, YWHAEP2, GTF2IRD2, ABHD18, ZNF568, RBM22P2, SZRD1, P4HB, AKT1, ZNF8, TSPY16P, MTND3P3, NPFFR1, RPP14, IGHD2OR15-2A, IGHD2OR15-2B, TMEM259, KDM5C, SNRNP70,
SDF4, LAMP1, GTF2IP7, DNAJC5, ZNF70, TMEM266, BOLA2P2, GRINA, PLEKHD1, OR7D2, SMG5, ELOCP9, FADS6, CDY8P, LASP1, LAMTOR3, CLUH, XPNPEP3, ADGRD2, MFN2, MOGAT3, RBM4, HNRNPL, NOMO2, HNRNPUL2-BSCL2,
USP5, ZNF774, LINC02210, ATP1A1, TBC1D9B, HNRNPUL2, GALR1, RPL21P50, PSPN, FAM153CP, TMEM105, CIBAR1P2, IDO2, PTPA, PCDHB1, MTND3P20, PPP6R1, FOXL2NB, SBF1, FAM227A, INF2, INTS1, LRRC59, CTDNEP1, HNRNPUL1,
TRAF7, ATP1A4, MORN3, PAAF1, LCN15, MRPL42, ZNF738, ACIN1, ZNF556, ZBTB8A, FAM168B, RGPD5, CATSPERG, RAB35, NMNAT1, ACTN4, SCAF1, HSP90AB7P, OLA1P3, STPG1, TMEM63B, P2RX5-TAX1BP3, CNOT12, NOS2P3, DZANK1,
TFE3, CATIP, PLXNB2, ERF, PNPLA6, ASPA, MLEC, CHST12, ZDHHC5, EEF2, DRC8, CIC, MPRIP, PLEKHM2, ETFBKMT, SEPTIN9, PDCD6IPP2, ACADVL, CARM1, CHRNA7, MYO1C, ZNF273, NEURL4, CABP4, NUGGC,
TLE5, CFAP221, FAM9B, CRYZL1, ZNF566, ZNF785, SH3BP5L, LHFPL5, IGKV2D-36, PKM, SDHAF4, ARHGEF11, ZMIZ2, GLYR1, ODCP, PDZD7, ZDHHC15, SLC9B1, CRTAP, ZNF557, KCTD19, TMEM68, ZNF383, TMEM213, ZBTB3,
HYKK, PPP1R12C, ZNF385C, YKT6, NIBAN2, NDST1, ANKRD52, ERGIC1, PCDHGA6, ATN1, PRSS40A, SUPT6H, PRKN, ZNF382, LRRC49, PPP3R1, ZSWIM1, MTFMT, ZBTB7B, DAB2IP, NCMAP, AMD1P4, RO60, PCDHA9, ANXA6

Transcription factor: ZNF669 (zinc finger protein 669)
